Transcription factor: ARNT (aryl hydrocarbon receptor nuclear translocator)
Species: Homo sapiens
Database: ChEA3 tissue library, endocrine glands
Content: genes co-expressed with the factor in samples of this tissue

Co-expressed genes (300):
DEPDC5 RP11-570P14.1 RP11-409K15.1 MTCO2P15 RP11-272G22.2 TUBBP10 RP11-972K6.1 RP11-277B15.1 TUBB7P TRMT61B CDC20P1 RP11-313P13.4 NSUN7 HMGN2P27 RP11-555K12.2 RP11-820K3.2 EXOSC3P1 EXOSC3 PTTG2 AC008264.4 RGPD4 RP11-211N8.3 MRPL50P2 RPL21P28 CUL7
SLC17A8 ERP29P1 CDK4P1 RPSAP17 CDC20 RPL29P33 DAZAP2P1 PMS2P5 LRFN1 RP11-166B2.1 RPS2P35 C2orf80 MPST RP11-196I18.3 CCDC28B OSR2 KCTD21 PATE4 RP11-509M23.1 ZNF326 BLOC1S4 ACTR3C OTX1 RPL5P6 PMS2
RPL21P131 RPS2P52 TPSB2 CNGA1 PEX11B RP4-673D20.3 CRYBB2 CTD-2192J16.24 AC090804.1 ZNF749 AKR1D1 RMI2 GLI4 ONECUT1 THNSL1 TP53RK HOXA7 MIGA2 TIGD5 ZC3H18 CHCHD6 EEF1A1P42 HNRNPCP4 CTD-2547L16.3 SPIN4
UPK3B CFAP418 RP11-79P5.3 NUDT15 TRIM6 RP11-180P8.5 COPS7A CCDC34 CLUL1 SPDYA NADK2 VSX1 MTCO3P21 KLHL27 YBEY GAP43 HDHD3 DLAT CHCHD5 RPL31P7 AL022067.1 CPSF3 GOLPH3L OTUB2 GPR26
RP11-104D3.2 DDX56 GPRASP2 VSIR RPUSD2 PDF PLA2G4D POLR2A CDT1 ST20-MTHFS IFI35 ATG9A AC009060.2 APOH GPT2 TST CTNNBIP1 ARL5C ZFAND4 BSCL2 RP11-209M4.1 SLC22A20P OPA3 BANP CTD-2583A14.9
RP11-597G23.1 LIN37 HMGN2P4 CDS2 RP11-864G5.1 EEF1B2P3 CTD-2369P2.12 PCDHA9 H2AZ1 GTSE1 INTS12 RFC2 DHRS12 VPS54 ZNF239 MTHFS PCDHB13 PFDN1 C8orf76 POLE3 PDS5B DPF2 MSI1 FOXD2 USP9YP4
TMEM132B LYAR FNDC10 TRIM65 DNAH10OS SYT15 COMMD8 SYNGR1 FAM234A ELP4 TRIP10 COMMD7 IMPG2 SENP3-EIF4A1 HSPE1P11 RPL36AP26 DNAH9 CCT7 MCM9 ATG4B RPSAP49 ZNF69 COA1 RPS7P15 PCBD2
PORCN USP19 LGSN APEX2 MAML3 AC079753.4 CLNK SHARPIN UQCRC1 CENPN HMGN2 PCDHA5 TBC1D12 ZNF816 LEAP2 CHKB-CPT1B UFL1 E2F5 ANKRD10 EEF1A1P38 CCDC162P COL2A1 IFNLR1 PLPP5 GIMAP2
PGM5 CD99L2 TIRAP RAD9B DISC1 RP11-6K23.1 HSPA9P1 CTB-159G17.3 RHOJ NEK4 ZBTB45 CTCF RPL7AP31 MRPS30 PHB2 CAVIN3 PEX10 MED18 TCHP HEMK2 AC098614.2 PHF20 WDR97 ZNF329 RPS2P46
SH3BP2 C1orf52 UBIAD1 PTTG1 ZNF19 MIS18A APIP TMEM52 FAM153A AGO4 STX1B RPS2P4 NDUFS3 CPT1A VPS51 KRT15 HYCC1 SIKE1 PKIA AC068044.1 KBTBD8 FAM153CP ODAPH RIN1 PMS2P2
BRF2 PEBP1P2 COP1 RP11-477G18.1 ZNF43 STRBP LRRC74BNL ZNF24 NICN1 RP11-231P20.2 RP11-326E7.1 BCL7A PCDH11Y POPDC1 IL17RE INO80 NDUFS8 HAUS6 DDX43 CTD-2651B20.5 SAMD5 VCPIP1 FMO3 RP11-44F14.1 WDR33
GAB2 BLMH FGGY UBE2K RP11-253E3.1 AP3D1 EXTL3 MLH3 FUT9 RP11-393N4.2 RAB9A FAR2P2 FARP2 RPS23P8 IL17RA TGFB2 PSMA7 SLCO1A2 ZSCAN30 ECHDC1 WDR45 ASPSCR1 PRELID2 GGA2 RP11-849H4.2
